GO term: myosin filament
Species: Mus musculus
Database: Gene Ontology annotations
Description: A supramolecular fiber containing myosin heavy chains, plus associated light chains and other proteins, in which the myosin heavy chains are arranged into a filament.
Identifier: GO:0032982
Parent terms: is a supramolecular fiber
Child terms with annotated genes: striated muscle myosin thick filament (3); myosin II filament (3)
Aspect: cellular component
Evidence codes: IBA biological aspect of ancestor; IEA electronic annotation; ISO sequence orthology; ISS sequence or structural similarity

Genes annotated directly (2):
- Myh7 (myosin, heavy polypeptide 7, cardiac muscle, beta): is active in, IBA | located in, ISS; ISO; IEA
- Actg2 (actin, gamma 2, smooth muscle, enteric): located in, ISS

Genes annotated directly: is active in, IBA (15):
- Myo18a (myosin XVIIIA)
- Myo18b (myosin XVIIIb)
- Myh7b (myosin, heavy chain 7B, cardiac muscle, beta)
- Myh4 (myosin, heavy polypeptide 4, skeletal muscle)
- Myh15 (myosin, heavy chain 15)
- Myh8 (myosin, heavy polypeptide 8, skeletal muscle, perinatal)
- Myh11 (myosin, heavy polypeptide 11, smooth muscle)
- Myh14 (myosin, heavy polypeptide 14)
- Myh9 (myosin, heavy polypeptide 9, non-muscle)
- Myh1 (myosin, heavy polypeptide 1, skeletal muscle, adult)
- Myh3 (myosin, heavy polypeptide 3, skeletal muscle, embryonic)
- Myh13 (myosin, heavy polypeptide 13, skeletal muscle)
- Myh6 (myosin, heavy polypeptide 6, cardiac muscle, alpha)
- Myh10 (myosin, heavy polypeptide 10, non-muscle)
- Myh2 (myosin, heavy polypeptide 2, skeletal muscle, adult)

Further genes annotated to more specific terms (3):
- Mybpc3 (myosin binding protein C, cardiac)
- Obscn (obscurin, cytoskeletal calmodulin and titin-interacting RhoGEF)
- Trim32 (tripartite motif-containing 32)
